Set: MP:0003731 abnormal retinal outer nuclear layer morphology
Species: Mus musculus
Database: Enrichr library MGI Mammalian Phenotype 2017
Set type: genes associated with a phenotype

Genes (32):
- Agtpbp1 (ATP/GTP binding protein 1)
- Alms1 (ALMS1, centrosome and basal body associated)
- Arl6 (ADP-ribosylation factor-like 6)
- Ascc2 (activating signal cointegrator 1 complex subunit 2)
- C2ORF71
- Cacna1f (calcium channel, voltage-dependent, alpha 1F subunit)
- Cacna2d4 (calcium channel, voltage-dependent, alpha 2/delta subunit 4)
- Celf6 (CUGBP, Elav-like family member 6)
- Clcn2 (chloride channel, voltage-sensitive 2)
- Crb1 (crumbs family member 1, photoreceptor morphogenesis associated)
- Crx (cone-rod homeobox)
- Rho (rhodopsin)
- Erc2 (ELKS/RAB6-interacting/CAST family member 2)
- Foxf2 (forkhead box F2)
- Lmo7 (LIM domain only 7)
- Lrp5 (low density lipoprotein receptor-related protein 5)
- Mcoln1 (mucolipin 1)
- Mef2d (myocyte enhancer factor 2D)
- Mertk (MER proto-oncogene tyrosine kinase)
- Mfsd2a (MFSD2 lysolipid transporter A, lysophospholipid)
- Ndp (Norrie disease (pseudoglioma) (human))
- Nr2e1 (nuclear receptor subfamily 2, group E, member 1)
- Nr2e3 (nuclear receptor subfamily 2, group E, member 3)
- Pank2 (pantothenate kinase 2)
- Pde6b (phosphodiesterase 6B, cGMP, rod receptor, beta polypeptide)
- Prph2 (peripherin 2)
- Rs1 (retinoschisis (X-linked, juvenile) 1 (human))
- Stra6 (stimulated by retinoic acid gene 6)
- Timm50 (translocase of inner mitochondrial membrane 50)
- TP53BP2
- Uchl3 (ubiquitin carboxyl-terminal esterase L3 (ubiquitin thiolesterase))
- Vldlr (very low density lipoprotein receptor)
